Organism: Xenopus tropicalis
Source: Alliance of Genome Resources disease annotations
Evidence codes: IEA electronic annotation

Associated genes (1):
- chrna1 (cholinergic receptor, nicotinic alpha 1): implicated via orthology, IEA based on CHRNA1 (Hsa)

Disease: congenital myasthenic syndrome 1B
A congenital myasthenic syndrome characterized by defects in postsynaptic neuromuscular junctions with early-onset progressive muscle weakness that has material basis in mutation in the CHRNA1 gene on chromosome 2q.
Identifier: DOID:0110662
Synonyms: CMS1B; congenital myasthenic syndrome 1B, fast-channel
Parent terms: is a autosomal dominant disease; is a autosomal recessive disease; is a Congenital Myasthenic Syndrome, Fast-Channel
